Organism: Mus musculus
Source: Alliance of Genome Resources curated wild-type expression
Aspect: anatomical structure

Genes expressed here (19):
- Acta2 (actin alpha 2, smooth muscle, aorta): (TS22, immunohistochemistry) PMID:12478370
- Alb (albumin): (TS23, RNA in situ) PMID:21267068
- Amer1 (APC membrane recruitment 1): (TS23, RNA in situ) PMID:21267068
- Arhgap36 (Rho GTPase activating protein 36): (TS23, RNA in situ) PMID:21267068
- Art5 (ADP-ribosyltransferase 5): (TS23, RNA in situ) PMID:21267068
- Ca13 (carbonic anhydrase 13): (TS23, RNA in situ) PMID:21267068
- Ctnna2 (catenin alpha 2): (TS23, RNA in situ) PMID:21267068
- Dgkb (diacylglycerol kinase, beta): (TS23, RNA in situ) PMID:21267068
- Fap (fibroblast activation protein): (TS23, RNA in situ) PMID:21267068
- Fibin (fin bud initiation factor homolog (zebrafish)): (TS23, RNA in situ) PMID:21267068
- Galnt17 (polypeptide N-acetylgalactosaminyltransferase 17): (TS23, RNA in situ) PMID:21267068
- Htra1 (HtrA serine peptidase 1): (TS23, RNA in situ) PMID:21267068
- Lrch2 (leucine-rich repeats and calponin homology (CH) domain containing 2): (TS23, RNA in situ) PMID:21267068
- Pax1 (paired box 1): (TS21, RNA in situ) PMID:7607069; (TS22, RNA in situ) PMID:7607069
- Pitx2 (paired-like homeodomain transcription factor 2): (TS22, knock-in reporter) PMID:17166778; (TS21, knock-in reporter) PMID:17166778
- Ren1 (renin 1 structural): (TS23, RNA in situ) PMID:21267068
- Tnnt3 (troponin T3, skeletal, fast): (TS23, RNA in situ) PMID:21267068
- Zcchc12 (zinc finger, CCHC domain containing 12): (TS23, RNA in situ) PMID:21267068
- Zfp663 (zinc finger protein 663): (TS23, RNA in situ) PMID:21267068

Further genes annotated to more specific terms (24):
Adhfe1, Ano1, Cdkn1c, Chrng, Cyp26a1, Dpt, Egln3, Epha3, Fgf7, Fhl1, Fndc5, Hacd1, Hes6, Nrk, Ntn1, Pitx1, Plp1, Pygm, Stc1, Tmem14c, Tpm1, Tpm2, Vgll3, Wt1

Structure: anterior abdominal wall musculature
Identifier: EMAPA:17744
Parent terms: part of abdomen musculature
Child terms with annotated genes: anterior abdominal wall muscle (26); anterior abdominal wall undifferentiated pre-muscle mass (1)
